Gene set: Short rib-polydactyly syndrome type 3
Species: Homo sapiens
Database: Enrichr library Rare Diseases AutoRIF Gene Lists
Set type: genes associated with a disease
Resource: https://amp.pharm.mssm.edu/geneshot/

Genes (31):
APC CEP120 DYNC2H1 DYNC2I1 DYNC2I2 DYNC2LI1 DYNLT2B EVC EVC2 FGFR2 FGFR3 GLI2 HOXD10 HP IFT122 IFT140 IFT172 IFT43 IFT52 IFT80 KIAA0586 NEK1 PAPSS2 PCNT SLC26A2
SOX9 SPR TCTN3 TTC21B WDR19 WDR35
